Set: PMC6491485-41467 2019 9913 MOESM4 ESM.xlsx-DEGs Fig 3D E-Comparison LPS-BAL DC2 3 Vs HC Blood DC 2 3 IRF6
Species: Homo sapiens
Database: Enrichr library Rummagene transcription factors
Study: PMC6491485
Set type: gene sets mined from supplementary tables of open-access papers
Resource: https://rummagene.com/

Genes (110):
ATG10, BLNK, BST1, C1QA, C1QB, C2, C4BPA, C5, CASP8, CCL18, CCL2, CCL20, CCL22, CCL3, CCL3L1, CCL3L3, CCL4, CCL4L1, CCL4L2, CCL5, CCND3, CCR2, CCR7, CCRL2, CD163,
CD1D, CD2, CD22, CD244, CD274, CD276, CD36, CD40, CD79B, CD80, CD83, CD9, CDKN1A, CFB, CFP, CIITA, CISH, CLEC5A, CR1, CR1L, CSF1, CSF3R, CUL9, CX3CR1, CXCL1,
CXCL10, CXCL11, CXCL2, CXCL3, CXCL9, DUSP4, EBI3, ELP1, FCER1A, FCGRT, GBP1, GBP2, GBP3, GBP5, ICAM2, IDO1, IKZF1, IL11RA, IL16, IL1A, IL21R, IL6, IL7R, IRAK2, IRF3,
ITGAL, KIT, LAMP3, LTB4R, LTB4R2, MAP4K1, MAP4K2, MAPK11, MAPK14, NCF4, NFKBIA, PDGFB, PLAU, PLAUR, POLR1G, PTPN22, S100A8, S100A9, SELL, SERPING1, SIGIRR, SOCS1, SRC, STING1, TIRAP,
TLR4, TLR5, TLR8, TNFAIP6, TNFRSF11A, TNFRSF4, TNFRSF8, TNFRSF9, TRAF1, TRAF4
